Organism: Sus scrofa
Source: Gene Ontology annotations
Aspect: cellular component
Evidence codes: IBA biological aspect of ancestor; IEA electronic annotation

Genes annotated directly: part of, IBA; IEA (6):
- B9D1 (B9 domain containing 1)
- B9D2 (B9 domain containing 2)
- MKS1 (MKS transition zone complex subunit 1)
- TCTN1 (tectonic family member 1)
- TCTN2 (tectonic family member 2)
- TMEM107 (transmembrane protein 107)

Genes annotated directly: part of, IEA (6):
- TMEM17 (transmembrane protein 17)
- KCTD10 (potassium channel tetramerization domain containing 10)
- CC2D2A (coiled-coil and C2 domain containing 2A)
- TMEM67 (transmembrane protein 67)
- TMEM231 (transmembrane protein 231)
- TMEM216 (transmembrane protein 216)

GO term: MKS complex
A protein complex that is located at the ciliary transition zone and consists of several proteins some of which are membrane bound. Acts as an organiser of transition zone inner structure, specifically the Y-shaped links, in conjunction with the NPHP complex. The MKS complex also acts as part of the selective barrier that prevents diffusion of proteins between the ciliary cytoplasm and cellular cytoplasm as well as between the ciliary membrane and plasma membrane.
Identifier: GO:0036038
Synonyms: MKS module
Parent terms: is a protein-containing complex; part of ciliary transition zone
